nucleotidyltransferase activity
Homo sapiens, Harmonizome dataset GO Molecular Function Annotations 2023

Catalysis of the transfer of a nucleotidyl group to a reactant. (Gene Ontology, GO_0016779)

Link: http://amigo.geneontology.org/amigo/term/GO:0016779
Set type: molecular function
Association: gene-molecular function associations from curated gene annotations
Measurement: association by literature curation

Genes (15):
- CRPPA (CDP-L-ribitol pyrophosphorylase A)
- DNTT (DNA nucleotidylexotransferase)
- MOCS3 (molybdenum cofactor synthesis 3)
- NUDT5 (nudix hydrolase 5)
- PAPSS1 (3'-phosphoadenosine 5'-phosphosulfate synthase 1)
- PAPSS2 (3'-phosphoadenosine 5'-phosphosulfate synthase 2)
- PNPT1 (polyribonucleotide nucleotidyltransferase 1)
- REV1 (REV1 DNA directed polymerase)
- TENT4A (terminal nucleotidyltransferase 4A)
- TENT4B (terminal nucleotidyltransferase 4B)
- TERT (telomerase reverse transcriptase)
- THG1L (tRNA-histidine guanylyltransferase 1 like)
- TUT7 (terminal uridylyl transferase 7)
- UBA6 (ubiquitin like modifier activating enzyme 6)
- YRDC (yrdC N6-threonylcarbamoyltransferase domain containing)
